Transcription factor: ZNF485 (zinc finger protein 485)
Species: Homo sapiens
Database: ChEA3 tissue library, brain
Content: genes co-expressed with the factor in samples of this tissue

Co-expressed genes (300):
RP11-1180F24.1, MTND5P24, RP11-578F21.9, RP11-423E7.1, SPAM1, MTCYBP3, RP1-209B5.2, MTND6P18, RP11-343C2.10, RP11-231P20.5, AC010492.2, RP11-831F12.4, MAPK6P2, RAX2, HS3ST6, RP11-557F20.2, FRMD5, GPRASP3P1, RP11-575G13.2, HNRNPA1P29, RPA2P1, TCP10L3, RP11-478B9.3, RP11-453E17.4, SETP16,
RAC1P1, RP11-456P18.2, PSMD10P1, PSMD6, RP11-677M14.6, MTND5P2, RP11-453N18.1, SLC9B1P2, RP11-640N20.1, RP13-362E11.3, MRPS21P6, SHLD2, AC013429.5, PAX6, RBMXL1, RP11-16E23.4, UTP23, ZNF669, ASTN2, HNRNPDL, USPL1, EFCAB7, HSBP1P1, PARP15, REXO1L1P,
INSL6, RANBP17, PLEKHG7, P2RY14, RP11-681L4.2, CYSLTR1, CFAP69, FITM1, TCTN3, OR5AK1P, PRDM9, VNN3P, OR4D10, CHD9, H2AC9P, PAX4, TECRL, TBC1D21, PPIP5K2, CCDC81, TRMT13, SLC2A3P4, XRCC5, HTRA4, VWA3B,
TYRO3P, DELEC1, RPL21P54, ZNF770, SMARCAD1, SMC3, TKTL1, LYPLA1P1, IKZF3, KRT18P61, KCNE1, BRD7P1, LCLAT1, MTCO3P39, CTD-2342N23.2, KCNE4, RP1-76C18.1, ULK4P2, PTP4A1P4, RP11-12P19.2, DMC1, MROH5, RP11-93I21.2, ALDH9A1, ORC3,
CH17-39B16.5, RP11-552O4.2, HNRNPLL, PLET1, TOB1, RP11-178C3.6, ACOXL, ZGRF1, CCND2, TASOR, AP000705.8, CTB-161J7.1, RP11-342F21.1, ENPP7P7, MORC4, REST, RP11-114M5.3, RASEF, POF1B, TYW5, RP1-3E10.2, BRCA1, ABCC9, GTF2H2B, KCTD9,
FRG2B, ZNF563, ESR2, AC084290.2, CTD-2083E4.5, TEX35, CRYBG1, FTH1P26, SRRM1, ZNF829, CTC-563A5.4, RP11-82O19.2, MCTP2, TRMT1L, MMS22L, RCC2P7, ZNF492, HMGB1P24, TRMT44, GTF2IP12, CTD-2272D18.2, ESPL1, NANOGP4, SPTLC3, SFXN2,
UGT2A1, THOC2, KRT17P4, SIGLEC10, WTAP, PHIP, AP002962.1, H3P16, PNLIPRP1, L2HGDH, ANXA8L1, PIK3AP1, COX6CP8, ZNF471, AKAP17BP, ADH4, RPL17P3, SLFN12L, ZCCHC7, LDHAL6CP, CALM2P1, MRPS31P5, FAM184B, EIF4BP4, ERHP1,
OXCT1, TMEM253, RPL36P4, RP11-756A22.7, ZNF286A, RPEP1, TTC39DP, RPAP2, GNL2, GADL1, PIGHP1, CPN2, ZC3H11D, GSG1, TIGD1, HOXA6, CCNT1, RP11-567G24.1, CD300E, CCDC87, ARHGAP15, KIAA0408, RP4-667H12.4, CPAP, DHX35,
OR6R2P, RPL21P133, RP11-63K6.1, OR4A14P, ST7L, AC004076.7, COX6B2, TXLNA, UGT1A1, RP5-1173P7.1, FAM231D, FAM76B, RP11-3B12.4, EIF4EP1, WDR5B, ORC4, RP11-526A4.1, ZNF585B, H3-3B, MCOLN3, AC005336.5, AC016712.1, RBM15, MPPED2, MDM4,
BCLAF1, BMS1P11, KRABD2, TARBP1, RP4-669B10.6, RP11-572P18.1, RP11-484L7.2, ZNF527, BCL2L14, WDPCP, ADAM20P3, EYS, SULT1B1, METTL21EP, RDH16, HTN1, ANKRD36, GGT6, CTD-2583A14.11, RMI1, RP11-622C24.1, IYD, PARGP1, GRAMD4P3, RP11-153M7.3,
NDUFB10P2, RBM4, TXNDC8, ARID4B, TUBBP6, KRTAP5-11, H2AZ1, PRKCH, ESF1, TIGAR, FAM76A, ZNF33B, ZNF35, ZNF662, FRK, RPL19P1, ZNF333, ANXA8, MIPOL1, TOMM70, SPDYE16, CAPZA2, TNFRSF9, FGFR4, BAZ2B,
GOLGA6L22, AKAP13, BNIP2, AC093716.1, MYO1H, HBP1, NUP155, NLRP9P1, GTSF1, USHBP1, AF111168.1, ZNF443, NOP58, TBC1D8B, ZNF812P, BLOC1S3, CCT6A3P, RBM17P2, EXOC6, RP11-157K17.5, CAMKMT, FBXO46, RP3-391O22.1, RP11-368J21.3, ZFP42
